# MP:0008816 petechiae

Organism: Mus musculus
Source: Enrichr library MGI Mammalian Phenotype 2017
Set type: genes associated with a phenotype

Genes (9):
Pdgfrb Rasa3 Egfr Fbln1 Gpr4 Fermt3 Aip Itgb3 Bmp10
